Organism: Danio rerio
Source: Gene Ontology annotations
Aspect: biological process
Evidence codes: IBA biological aspect of ancestor; IEA electronic annotation

Genes annotated directly: involved in, IEA (30):
ccl19a.2, ccl19b, ccl20a.4, ccl20l, ccl25a, ccl25b, ccl27a, ccl32b.3, ccl33.2, ccl33.3, ccl34b.1, ccl34b.4, ccl34b.8, ccl36.1, ccl38.1, ccl38a.3, ccl38a.4, ccl38a.5, ccl39.2, ccl39.6, cxcl-c13b, cxcl11.1, cxcl11.3, cxcl11.4, cxcl11.6,
cxcl11.7, cxcl11.8, cxcl13, cxcl18a.1, cxl34c

Genes annotated directly: involved in, IBA (26):
- ackr3a (atypical chemokine receptor 3a)
- ackr4a (atypical chemokine receptor 4a)
- ackr4b (atypical chemokine receptor 4b)
- ccr12a (chemokine (C-C motif) receptor 12a)
- ccr12b.2 (chemokine (C-C motif) receptor 12b, tandem duplicate 2)
- ccr2 (C-C motif chemokine receptor 2)
- ccr6a (C-C motif chemokine receptor 6a)
- ccr6b (C-C motif chemokine receptor 6b)
- ccr9a (C-C motif chemokine receptor 9a)
- ccr9b (C-C motif chemokine receptor 9b)
- cxcr3.1 (C-X-C motif chemokine receptor 3, tandem duplicate 1)
- cxcr3.2 (C-X-C motif chemokine receptor 3, tandem duplicate 2)
- cxcr3.3 (chemokine (C-X-C motif) receptor 3, tandem duplicate 3)
- dock4b (dedicator of cytokinesis 4b)
- elmo1
- elmo3
- pdgfrb (platelet-derived growth factor receptor, beta polypeptide)
- rhoga (ras homolog family member Ga)
- rxfp3.2a (relaxin family peptide receptor 3.2a)
- rxfp3.3a1 (relaxin family peptide receptor 3.3a1)
- rxfp3.3a2 (relaxin family peptide receptor 3.3a2)
- rxfp3.3a3 (relaxin family peptide receptor 3.3a3)
- si:cabz01093077.1 (si:cabz01093077.1)
- si:ch211-207g17.3 (si:ch211-207g17.3)
- xcr1a.1 (chemokine (C motif) receptor 1a, duplicate 1)
- xcr1b.3 (chemokine (C motif) receptor 1b, duplicate 3)

Further genes annotated to more specific terms (23):
ch25h csf1ra cxcl8a cxcl8b.1 cxcr2 duox gpr183a gpr183b il1b itgb2 mmp13a.1 mmp13a.2 myd88 ninj1 nsmaf pik3cg pikfyve rab13 s1pr4 spint1a srp54 trim33 yrk

GO term: cell chemotaxis
The directed movement of a motile cell guided by a specific chemical concentration gradient. Movement may be towards a higher concentration (positive chemotaxis) or towards a lower concentration (negative chemotaxis).
Identifier: GO:0060326
Parent terms: is a chemotaxis; is a cell migration; part of cellular response to chemical stimulus
Child terms with annotated genes: leukocyte chemotaxis (23); endothelial cell chemotaxis (1)
